Gene list: prosaposin
Species: Homo sapiens
Database: Harmonizome dataset GeneRIF Biological Term Annotations
Set type: biological term
Association: gene-biological term associations from literature-supported statements describing functions of genes
Measurement: association by literature curation

Genes (8):
- PRSS3 (serine protease 3)
- CTSD (cathepsin D)
- GPR37L1 (G protein-coupled receptor 37 like 1)
- THBS1 (thrombospondin 1)
- GPR37 (G protein-coupled receptor 37)
- PSAP (prosaposin)
- CASP14 (caspase 14)
- UGGT1 (UDP-glucose glycoprotein glucosyltransferase 1)
